single-strand selective uracil DNA N-glycosylase activity
Drosophila melanogaster, Gene Ontology annotations

Catalysis of the cleavage of the N-C1' glycosidic bond between the damaged DNA base and the deoxyribose sugar, releasing a free base and leaving an apyrimidinic (AP) site. Enzymes with this activity recognize and remove uracil bases present in single-stranded DNA.

Identifier: GO:0017065
Synonyms: single-strand selective monofunctional uracil-DNA glycosylase activity
Parent terms: is a uracil DNA N-glycosylase activity
Aspect: molecular function
Evidence codes: IBA biological aspect of ancestor; IEA electronic annotation

Genes annotated directly (1):
- Smug (Single-strand-selective monofunctional uracil-DNA glycosylase): enables, IEA; IBA
